# Lef1

Organism: Rattus norvegicus
Source: miEAA, TransmiR Transcription factors precursor

microRNAs (3):
- rno-mir-124-3
- rno-mir-124-2
- rno-mir-124-1
